# vascular Parkinsonism

Organism: Rattus norvegicus
Source: Rat Genome Database disease ontology annotations
Evidence codes: ISO sequence orthology

A Parkinsonism that is characterized by postural instability, a broad-based gait with the absence of tremors of vascular origin.

Genes annotated directly (6):
- Bsn (bassoon (presynaptic cytomatrix protein)): ISO from ClinVar PMID:25741868
- Lrrk2 (leucine-rich repeat kinase 2): ISO from ClinVar PMID:15541309
- Notch3 (notch receptor 3): ISO from ClinVar PMID:20038773
- Pla2g6 (phospholipase A2 group VI): ISO from ClinVar PMID:18414213
- Plxna1 (plexin A1): ISO from ClinVar PMID:25741868
- Tgm6 (transglutaminase 6): ISO from ClinVar PMID:22162184

Identifier: DOID:0080856
Parent terms: is a Parkinsonism
